# manchette

Organism: Xenopus laevis
Source: Gene Ontology annotations
Aspect: cellular component
Evidence codes: ISS sequence or structural similarity

A tubular array of microtubules that extends from the perinuclear ring surrounding the spermatid nucleus to the flagellar axoneme. The manchette may also contain F-actin filaments.

Genes annotated directly (1):
- ppp1r42.L (protein phosphatase 1 regulatory subunit 42 L homeolog): located in, ISS

Identifier: GO:0002177
Parent terms: is a cellular anatomical structure; part of microtubule cytoskeleton
